Organism: Homo sapiens
Source: Enrichr library PhenGenI Association 2021
Set type: genes mapped to variants associated with a trait
Resource: https://www.ncbi.nlm.nih.gov/gap/phegeni

Genes (12):
- F11 (coagulation factor XI)
- F7 (coagulation factor VII)
- F5 (coagulation factor V)
- F12 (coagulation factor XII)
- ABO (ABO, alpha 1-3-N-acetylgalactosaminyltransferase and alpha 1-3-galactosyltransferase)
- GRK6 (G protein-coupled receptor kinase 6)
- HRG (histidine rich glycoprotein)
- EDEM2 (ER degradation enhancing alpha-mannosidase like protein 2)
- AGBL1 (AGBL carboxypeptidase 1)
- F11-AS1 (F11 antisense RNA 1)
- TSBP1 (testis expressed basic protein 1)
- KNG1 (kininogen 1)

Set: Partial Thromboplastin Time
